Organism: Drosophila melanogaster
Source: Alliance of Genome Resources disease annotations
Evidence codes: IEA electronic annotation

Associated genes (5):
- CG3216 (uncharacterized protein): implicated via orthology, IEA based on Npr2 (Mmu)
- btl (breathless): implicated via orthology, IEA based on FGFR3 (Hsa); IEA based on FGFR3 (Hsa), Fgfr3 (Mmu)
- CG31183 (uncharacterized protein): implicated via orthology, IEA based on Npr2 (Mmu)
- Spred (Sprouty-related protein with EVH-1 domain): implicated via orthology, IEA based on Spred2 (Mmu)
- htl (heartless): implicated via orthology, IEA based on FGFR3 (Hsa); IEA based on FGFR3 (Hsa), Fgfr3 (Mmu)

Further genes annotated to more specific terms (4):
- Gmap (Golgi microtubule-associated protein)
- Prestin (prestin)
- trol (terribly reduced optic lobes)
- Tsp (Thrombospondin)

Disease: achondroplasia
An osteochondrodysplasia that is characterized by short stature caused by rhizomelic shortening of the limbs, characteristic facies with frontal bossing and midface hypoplasia, exaggerated lumbar lordosis, limitation of elbow extension, genu varum, and trident hand and that has material basis in heterozygous mutation in the fibroblast growth factor receptor-3 gene (FGFR3) on chromosome 4p16.3. Achondroplasia results in dwarfism due to the abnormal ossification of cartilage in the long bone.
Identifier: DOID:4480
Synonyms: ACH; achondroplasias; achondroplastic physique; chondrodystrophia; osteosclerosis congenita; skeleton-skin-brain syndrome
Parent terms: is a osteochondrodysplasia; is a Dwarfism
Child terms with annotated genes: pseudoachondroplasia (1); achondrogenesis type IA (1); achondrogenesis type IB (1); SADDAN (2); thanatophoric dysplasia (3)
